Organism: Homo sapiens
Source: DGIdb

Targets (7):
- GRIN1 (glutamate ionotropic receptor NMDA type subunit 1): inhibitor; ChEMBL
- GRIN2A (glutamate ionotropic receptor NMDA type subunit 2A): inhibitor; ChEMBL
- GRIN2B (glutamate ionotropic receptor NMDA type subunit 2B): inhibitor; ChEMBL
- GRIN2C (glutamate ionotropic receptor NMDA type subunit 2C): inhibitor; ChEMBL
- GRIN2D (glutamate ionotropic receptor NMDA type subunit 2D): inhibitor; ChEMBL
- GRIN3A (glutamate ionotropic receptor NMDA type subunit 3A): inhibitor; ChEMBL
- GRIN3B (glutamate ionotropic receptor NMDA type subunit 3B): inhibitor; ChEMBL

Compound: GW468816
